nervous system development (GO:0007399)
Caenorhabditis elegans, WormEnrichr library GO Biological Process AutoRIF Predicted zscore

Set type: genes predicted for the term from their co-expression with genes already linked to it

Genes (200):
trk-1, egl-2, seb-3, kvs-2, unc-1, sol-1, dop-2, zag-1, unc-13, cah-2, ubc-17, cka-2, mpz-1, clip-1, T12A7.2, cah-6, tpa-1, unc-79, C06E7.2, twk-43, DH11.5, nep-11, pll-1, inx-1, W03G11.4,
glr-5, kvs-3, dop-5, unc-9, lgc-58, rbf-1, mec-1, prhg-1, unc-43, Y54G2A.26, kin-1, cal-4, unc-77, dgk-1, ckr-2, rga-6, cha-1, ilcr-1, F28E10.1, apt-9, abts-3, T28D6.4, unc-14, VM106R.1, aex-3,
qui-1, nlr-1, jnk-1, C29H12.6, ssr-2, gbb-1, C26D10.6, unc-10, plc-1, ser-2, kin-29, rpy-1, unc-58, gar-2, nlp-14, bug-1, C03H5.6, arcp-1, unc-103, ZK265.7, marc-5, daf-37, gbb-2, pde-4, F20D6.8,
npr-16, twk-17, ccb-1, nlp-8, lgc-56, F32B5.7, nlp-99, shk-1, frpr-9, K02F2.5, mfsd-6, nhr-1, tbc-16, nssp-70, pde-1, lad-2, slo-2, frm-8, ncx-4, exc-7, lgc-4, lim-4, Y9C2UA.1, nep-21, sphr-1,
K09E4.4, lgc-39, mec-18, glr-1, ptp-3, fmil-1, syd-1, unc-7, unc-73, pghm-1, slo-1, nssp-60, lev-10, unc-104, K09F5.6, pitp-1, sad-1, glb-24, sto-2, unc-80, B0198.3, T13H5.1, acy-2, ZK287.1, unc-25,
arrd-6, frm-3, clh-2, ida-1, Y106G6G.2, sue-1, flp-9, H01G02.3, lron-5, lge-1, mapk-15, unc-2, snt-4, cmk-1, dgk-5, kcnl-3, F54E4.3, unc-36, che-12, cpna-5, ptl-1, mec-7, gpa-7, lim-9, tag-180,
pdf-1, npr-2, sbt-1, K05F1.6, sipa-1, rgs-6, snn-1, jip-1, madd-4, exp-2, rab-3, npr-18, cest-19, glc-3, ptp-1, kcnl-1, H11E01.3, acy-1, nca-2, nep-26, F10E7.9, Y73F8A.5, plx-2, nrsn-1, H10E21.5,
tmem-132, lron-14, flp-1, dmsr-8, rhgf-1, unc-18, unc-41, F21D12.3, W05H12.1, T28D6.5, egl-21, srsy-2, hif-1, F54G2.1, tyra-3, F25E5.16, sng-1, max-1, cab-1, ZC581.9, gpr-158, cdka-1, nrx-1, Y64G10A.7, T27A10.2
